Organism: Homo sapiens
Source: Gene Ontology annotations
Aspect: molecular function
Evidence codes: IEA electronic annotation; IMP mutant phenotype; ISS sequence or structural similarity

Genes annotated directly (1):
- GJA5 (gap junction protein alpha 5): enables, IMP PMID:22247482; ISS; IEA

GO term: gap junction channel activity involved in bundle of His cell-Purkinje myocyte electrical coupling
A wide pore channel activity that enables a direct cytoplasmic connection from a bundle of His cell to a Purkinje myocyte. The gap junction passes electrical signals between the cells contributing to cardiac conduction.
Identifier: GO:0086078
Parent terms: is a gap junction channel activity involved in cardiac conduction electrical coupling
